GO term: RNA folding chaperone
Species: Saccharomyces cerevisiae S288C
Database: Gene Ontology annotations
Description: Binding to an RNA or an RNA-containing complex to assist the folding process.
Identifier: GO:0140691
Parent terms: is a molecular_function
Aspect: molecular function
Evidence codes: IBA biological aspect of ancestor; IDA direct assay; IMP mutant phenotype

Genes annotated directly (4):
- IMP3 (snoRNA-binding rRNA-processing protein IMP3): enables, IDA PMID:15489263; IDA PMID:23980203
- IMP4 (snoRNA-binding rRNA-processing protein IMP4): enables, IDA PMID:15489263; IBA
- LOC1 (Loc1p): enables, IDA PMID:39558160; IBA
- SNR190 (ncRNA): enables, IMP (part of maturation of LSU-rRNA; part of ribosomal large subunit biogenesis) PMID:34686656
